subregion BI of AMMC zone B
Drosophila melanogaster, Alliance of Genome Resources curated wild-type expression

Subregion of AMMC zone B. This region is the inner part of this bundle of Johnston organ neuron axons and it is rich with their presynapses.

Identifier: FBbt:00047901
Synonyms: antennal mechanosensory and motor center subarea BI; inner part of bundle B; Johnston organ neuron bundle BI; JON bundle BI; JON-BI; primary auditory center subarea BI
Parent terms: is a synaptic neuropil subdomain; part of antennal mechanosensory and motor center zone B

Genes expressed here (1):
- ph-p (polyhomeotic proximal): (adult stage, in situ reporter)
